Transcription factor: ZNF587B (zinc finger protein 587B)
Species: Homo sapiens
Database: ChEA3 tissue library, liver
Content: genes co-expressed with the factor in samples of this tissue

Co-expressed genes (300):
ZNF814, ASB3, ZNF587, PARP15, TMEM212, HMGN1P36, FTO, CFAP54, FSIP2, ZNF552, CYSLTR1, CLSTN2, GSG1, ODF2L, RP11-497H16.5, WDPCP, HERC2P5, HERC2P8, NEDD4, ORC4, GNRHR2, AFF3, C4orf36, ZC3H11D, TTC6,
ACBD7, SFT2D2, RP11-153M7.3, ATP9B, XKR9, NBPF6, CPB1, HNRNPA1P57, FAM241A, RP13-213K19.1, SCGB2A2, HTN1, FAM27E2, ABCC11, FRK, NBPF4, RP11-383B24.3, WNK4, KPNA5, SLC25A24P2, TBC1D8B, MIPOL1, ZNF445, PTPRT, CELSR1,
CYP4F23P, PATJ, ZNF562, SULT1B1, REV3L, SPC25, RP11-543P15.1, EEF1GP6, KNOP1P2, MLPH, RP5-996D20.3, ASTN2, RP11-62L10.1, RPAP2, TGIF1P1, MUC16, SYT1, PBX1, NHSL2, VPS13B, BMPR1B, LMX1B, NOPCHAP1, KLHL33, RP11-188P8.3,
RP4-730D4.1, BCL2, SMG1P4, TMEM182, OPHN1, AFG2A, DDX50P1, SHISA9, CEP126, CCDC125, ZNF264, INTU, RP11-692E14.1, ARID2, VPS13D, LRBA, CYB5R5, MBOAT2, XRCC2, ZNF417, LLNLR-304A6.2, MED13L, LONRF2, ZSCAN30, SYCP2,
SRARP, FABP5P14, ZNF736, RP1, FNTAP2, RBM28, LCLAT1, PCDHA4, PHC3, SLC15A2, ZNF91, APOL4, FRMPD3, RP11-341G2.3, SPEN, ZNF440, TMEM106A, AGO3, RP11-402K9.1, GRAMD4P3, SPTBN5, ARHGAP32, GLIPR1L2, AL133244.1, RP11-188C12.2,
NPY1R, AL023806.1, GYG2P1, TMEM45A, PSMD10P1, KMT2C, ZNF8, SRGAP3, SHPRH, EPB41L4A, MORC4, ZNF586, SZT2, MTND5P24, GABPB2, RP5-1000K24.2, SMAD2, RP11-281P11.1, PPIP5K2, KIF16B, ELAPOR1, RP11-346M5.1, ZNF519, RP11-452D2.2, HNRNPA1P68,
ABCC5, AC012513.4, AC010240.2, SPG11, BIRC6, TAF1, ADAMTSL3, LDHAL6CP, MDN1, KB-1562D12.2, OTUD7B, TAS2R30, RET, BRWD1, ZNF407, ZNF793, ZNF850, FAM228B, ZNF460, ZNF551, KIAA1328, CCSER1, SCAND2P, INSYN2A, CATSPER2,
ALMS1, IGSF21, CCDC122, ZNF37BP, HELB, RP11-124L9.1, ZNF621, RP11-124L9.2, UBN2, PEX26, MTND5P18, RP4-800M22.2, HECTD4, MDM4, TASOR2, FRYL, KANSL1, LCOR, WTIP, CCDC117, NOL9, TRPS1, ATAD2B, ZNF708, RP11-1023L17.1,
ANKRD20A11P, CDKL5, COL28A1, ZNF329, GRAMD4P8, RBM15, LINC02898, CLASP2, CCDC144BP, ZNF431, RP11-436M15.1, SETD2, RP11-216M21.1, MYO7A, ASH1L, RBPMS2P1, VPS13C, KIR3DX1, CRACR2A, RAD51D, ZNF891, TBC1D9, ZFYVE26, KRTAP4-16, UNC80,
RBM12B, PUS7L, ZBTB37, SOD1P1, ST6GALNAC2, KCNC4, ANKRD17, RC3H1, MRTFB, ADCY2, POU5F1P4, MAGI3, PRKACG, ZNF772, RP11-216N14.7, CLN5, RGPD8, RASEF, CTD-2554C21.2, ATP10B, TNRC6B, RNF213, LIG3, CASZ1, WDFY3,
MTND5P34, HLA-DQA1, RP11-473O4.1, MPV17L, OMG, MAPK6P3, RP11-10O17.1, EYS, CFAP69, PDZD2, OLA1P3, AUTS2, BLOC1S6, GK5, CYP4Z2P, INO80D, POU5F2, PRR14L, AC005042.2, NF1, MMS22L, PCF11, SNX18P13, BCAS1, C3orf52,
DYRK1A, MUC1, ZNF101, PLEKHD1, LRCH3, ATXN3, MCM9, RP11-420A21.1, TOGARAM2, FNIP1, METTL8, GIGYF2, PIK3R3, ADAM32, PRR36, IRX5, NAIP, DDHD1, DNAJC10, CACNA1D, SLC9A4, MTND5P30, RASSF10, ZNF37A, RP11-1264N5.1
